# negative regulation of catabolic process

Organism: Rattus norvegicus
Source: Gene Ontology annotations
Aspect: biological process
Further genes annotated only to more specific terms: 390
Evidence codes: ISO sequence orthology; ISS sequence or structural similarity

Any process that stops, prevents, or reduces the frequency, rate or extent of the chemical reactions and pathways resulting in the breakdown of substances.

Genes annotated directly (1):
- Zdhhc7 (zDHHC palmitoyltransferase 7): involved in, ISS; ISO

Identifier: GO:0009895
Synonyms: down regulation of catabolic process; down-regulation of catabolic process; downregulation of catabolic process; negative regulation of breakdown; negative regulation of catabolism; negative regulation of degradation
Parent terms: is a negative regulation of metabolic process; is a regulation of catabolic process
Regulates: negatively regulates catabolic process
Child terms with annotated genes: negative regulation of autophagy (89); negative regulation of collagen catabolic process (1); negative regulation of nucleotide catabolic process (24); negative regulation of amine catabolic process (1); negative regulation of protein catabolic process (148); negative regulation of glycogen catabolic process (3); negative regulation of lipid catabolic process (33); negative regulation of RNA catabolic process (99); negative regulation of ornithine catabolic process (1); negative regulation of DNA catabolic process (5); negative regulation of glucose catabolic process to lactate via pyruvate (2); negative regulation of hydrogen peroxide catabolic process (2); negative regulation of receptor catabolic process (4)
